# stem cell population maintenance

Organism: Bos taurus
Source: Gene Ontology annotations
Aspect: biological process
Evidence codes: IBA biological aspect of ancestor; IEA electronic annotation; ISS sequence or structural similarity

The process by which an organism or tissue maintains a population of stem cells of a single type. This can be achieved by a number of mechanisms: stem cell asymmetric division maintains stem cell numbers; stem cell symmetric division increases them; maintenance of a stem cell niche maintains the conditions for commitment to the stem cell fate for some types of stem cell; stem cells may arise de novo from other cell types.

Genes annotated directly (4):
- BSX (brain specific homeobox): involved in, IBA
- METTL14 (methyltransferase 14, N6-adenosine-methyltransferase non-catalytic subunit): involved in, ISS; IEA
- NANOG (Nanog homeobox): involved in, ISS; IBA
- SETD6 (SET domain containing 6, protein lysine methyltransferase): involved in, ISS

Genes annotated directly: involved in, IEA (13):
ASCL2, CTR9, DIS3L2, FZD7, GNL3, KLF4, LEO1, PADI4, PAF1, RTF1, TCF15, TPT1, TUT4

Further genes annotated to more specific terms (14):
A0AAA9SKG6, CDH2, DLL1, HES1, HES5, JAG1, MMP24, NANOS2, NOTCH1, PIWIL2, PROX1, SIX2, SRRT, ZFP36L2

Identifier: GO:0019827
Parent terms: is a multicellular organismal process; is a maintenance of cell number
Child terms with annotated genes: germ-line stem cell population maintenance (2); somatic stem cell population maintenance (3); neuronal stem cell population maintenance (9)
